Gene set: regulation of distal tip cell migration (GO:1903354)
Species: Caenorhabditis elegans
Database: WormEnrichr library GO Biological Process GeneRIF Predicted zscore
Set type: genes predicted for the term from their co-expression with genes already linked to it

Genes (200):
ten-1 C06B8.7 nid-1 jac-1 let-2 unc-6 chts-1 C46C2.2 gap-2 klc-2 bicd-1 cnt-2 nab-1 plx-2 unc-44 ptrn-1 hlb-1 ncam-1 W01C8.5 mig-10 wdr-62 lrch-1 dnbp-1 F43B10.1 egl-19
osg-1 arrd-25 hmr-1 unc-83 hum-6 elks-1 tsp-14 sma-1 F52G3.1 F33G12.6 nlr-1 nsy-1 ephx-1 mig-15 fln-2 lam-3 rgl-1 zoo-1 gei-8 eps-8 R03H10.2 hsp-3 chd-3 lin-17 F53B3.5
ptp-1 F14B8.5 ncx-3 lron-11 K09F5.6 slo-1 jmjd-3.1 sax-3 cdh-5 unc-5 noah-2 noah-1 ldb-1 crb-1 wdfy-3 madd-2 chd-7 kpc-1 lrp-2 dpy-27 W03G11.4 egl-30 rho-1 hum-4 col-99
tln-1 zfp-1 scd-1 ltd-1 hbl-1 magi-1 coh-1 mab-20 lam-1 blmp-1 set-19 atgp-1 rsf-1 lgl-1 grdn-1 cst-2 ttyh-1 dpy-22 sym-1 mig-6 grh-1 ddr-2 sec-16A.2 spc-1 fasn-1
atrn-1 pha-4 nhr-25 din-1 fmi-1 clec-78 attf-4 frm-5.1 cdh-3 cdh-9 B0198.3 toca-1 T04B8.5 sdn-1 alg-1 gck-4 C14B9.2 Y75B8A.6 atf-2 aat-3 epi-1 dpy-17 syd-2 unc-73 shn-1
R09E10.5 rpm-1 crt-1 dys-1 clc-8 ptp-3 lam-2 ddr-1 dpy-21 syg-1 dex-1 ced-11 rig-1 dep-1 F10G8.8 col-76 ceh-20 myrf-2 fbn-1 sup-37 ajm-1 zfh-2 C09F9.2 igcm-3 unc-33
lin-59 pdi-2 D2005.6 Y39G10AR.11 afd-1 kal-1 tag-278 gogo-1 igcm-1 unc-68 F39C12.1 let-268 gldi-9 plx-1 syg-2 set-16 uggt-1 apa-2 lrk-1 F14B4.1 miz-1 tub-2 ZK287.1 bed-2 ebax-1
let-526 zag-1 dlg-1 cdh-1 dgn-1 unc-70 cdh-4 dip-2 pan-1 deb-1 let-805 cam-1 gei-4 cbp-1 vab-10 sup-26 mig-38 dnj-27 egl-46 Y64G10A.7 unc-53 sma-9 unc-112 F46H5.4 rga-9
